Relations of Homo sapiens HSPA2 in curated interaction databases, through Pathway Commons

HSPA2 interacts with AARSD1 (IntAct) [PMID 25036637]; ABHD15 (IntAct/BioGRID) [PMID 28514442, 33961781]; ABL2 (BioGRID) [PMID 33961781]; ACOX1 (BioGRID) [PMID 31536960]; ADAD2 (BioGRID) [PMID 33961781]; ADAL (IntAct) [PMID 32814053]; ADNP (BioGRID) [PMID 33961781]; ADRM1 (BioGRID) [PMID 27114451]; AFDN (BioGRID) [PMID 33961781]; AGBL4 (BioGRID) [PMID 33961781]; AGPAT2 (BioGRID) [PMID 33961781]; AGR2 (BioGRID) [PMID 30575818]; AIMP2 (BioGRID) [PMID 31792442]; AK8 (IntAct) [PMID 32814053]; AKAP5 (IntAct/BioGRID) [PMID 26496610]; ALDH1B1 (BioGRID) [PMID 35831314]; ALDH3B1 (BioGRID) [PMID 33961781]; ALKBH3 (BioGRID) [PMID 25944111]; AP5Z1 (BioGRID) [PMID 33961781]; APP (BioGRID) [PMID 21832049]; APPL2 (BioGRID) [PMID 33961781]; ARFGAP2 (BioGRID) [PMID 33961781]; ARHGAP18 (BioGRID) [PMID 35271311]; ARL6IP4 (IntAct) [PMID 32814053]; ARMC1 (BioGRID) [PMID 33961781].
HSPA2 interacts with ARMC5 (BioGRID) [PMID 35687106]; ARNT (BioGRID) [PMID 33961781]; ASB9 (IntAct) [PMID 32814053]; ASH2L (IntAct) [PMID 32814053]; ASIC4 (IntAct) [PMID 32814053]; ATP5F1A (BioGRID) [PMID 35831314]; AURKA (BioGRID) [PMID 23443559]; B4GALT2 (BioGRID) [PMID 33961781]; BAG1 (BioGRID) [PMID 34428256]; BAG2 (BioGRID) [PMID 33961781]; BAG3 (BioGRID) [PMID 23824909, 33957083]; BAG4 (IntAct/BioGRID) [PMID 25036637, 32296183]; BAG5 (BioGRID) [PMID 32850835, 33957083, 33961781]; BAG6 (BioGRID) [PMID 26153132]; BAHD1 (IntAct) [PMID 32814053]; BAP1 (BioGRID) [PMID 19815555, 35446349]; BCAM (BioGRID) [PMID 33961781]; BICD1 (BioGRID) [PMID 28718761]; BLOC1S3 (BioGRID) [PMID 33961781]; BPIFC (BioGRID) [PMID 33961781]; BRD4 (BioGRID) [PMID 31239290, 33961781]; BSND (BioGRID) [PMID 33961781]; BUB1B (BioGRID) [PMID 33961781]; C3orf20 (BioGRID) [PMID 33961781]; C3orf38 (BioGRID) [PMID 33961781].
HSPA2 interacts with CAPN1 (BioGRID) [PMID 35831314]; CBFB (IntAct/BioGRID) [PMID 34591612]; CBL (BioGRID) [PMID 33961781]; CC2D1A (BioGRID) [PMID 33961781]; CCDC117 (BioGRID) [PMID 33961781]; CCND1 (BioGRID) [PMID 21654808]; CCNF (BioGRID) [PMID 36114006]; CCT6A (BioGRID) [PMID 35831314]; CD209 (IntAct) [PMID 32814053]; CDC34 (BioGRID) [PMID 29564676]; CDC5L (BioGRID) [PMID 33961781]; CDC73 (BioGRID) [PMID 27462432]; CDK1 (HPRD) [PMID 9247342]; CDK20 (BioGRID) [PMID 33961781]; CDK9 (BioGRID) [PMID 17643375]; CDKN1A (BioGRID) [PMID 23443559]; CDRT15P3 (BioGRID) [PMID 33961781]; CEP170B (IntAct) [PMID 32814053]; CEP250 (BioGRID) [PMID 23443559]; CEP57 (BioGRID) [PMID 23443559]; CEP76 (BioGRID) [PMID 23443559]; CFAP298 (BioGRID) [PMID 33961781]; CFTR (IntAct/BioGRID) [PMID 17110338, 31324722]; CHD5 (BioGRID) [PMID 33961781]; CHMP4A (BioGRID) [PMID 33961781].
HSPA2 interacts with CHMP7 (IntAct) [PMID 32814053]; CIC (BioGRID) [PMID 29844126]; CIT (BioGRID) [PMID 31586073]; CKAP5 (BioGRID) [PMID 33961781]; CLPB (BioGRID) [PMID 33961781]; CLTA (BioGRID) [PMID 33957083]; CLTC (BioGRID) [PMID 33957083]; COP1 (BioGRID) [PMID 16497536]; CORO7 (BioGRID) [PMID 33961781]; CPLANE2 (BioGRID) [PMID 33961781]; CRBN (BioGRID) [PMID 33972400]; CSTF3 (BioGRID) [PMID 33961781]; CTTNBP2NL (BioGRID) [PMID 33961781]; CUL3 (BioGRID) [PMID 35831314]; CYP2W1 (BioGRID) [PMID 33961781]; DBNL (BioGRID) [PMID 33961781]; DENND4C (BioGRID) [PMID 33961781]; DHDH (BioGRID) [PMID 33961781]; DHRS13 (BioGRID) [PMID 33961781]; DHX15 (BioGRID) [PMID 35831314]; DNAJA1 (BioGRID) [PMID 33957083]; DNAJA2 (BioGRID) [PMID 33957083]; DNAJA3 (IntAct) [PMID 32814053]; DNAJB1 (BioGRID) [PMID 33957083, 35271311]; DNAJB12 (BioGRID) [PMID 26344197, 33957083].
HSPA2 interacts with DNAJB14 (BioGRID) [PMID 26344197, 33957083]; DNAJB2 (BioGRID) [PMID 33957083, 33961781]; DNAJB4 (BioGRID) [PMID 33957083]; DNAJB5 (BioGRID) [PMID 33957083]; DNAJB6 (BioGRID) [PMID 33957083, 35271311]; DNAJB8 (BioGRID) [PMID 33957083]; DNAJC12 (BioGRID) [PMID 33957083]; DNAJC13 (BioGRID) [PMID 33961781]; DNAJC16 (BioGRID) [PMID 33957083]; DNAJC18 (BioGRID) [PMID 33957083]; DNAJC5 (BioGRID) [PMID 33957083]; DNAJC5B (BioGRID) [PMID 33957083]; DNAJC7 (IntAct/BioGRID) [PMID 26496610, 33957083, 35271311]; DNAJC9 (BioGRID) [PMID 33957083]; DNASE1L2 (BioGRID) [PMID 33961781]; DNM1L (IntAct) [PMID 30914652]; DOK3 (BioGRID) [PMID 33961781]; DPF1 (IntAct) [PMID 32814053]; DSP (BioGRID) [PMID 35831314]; EDRF1 (BioGRID) [PMID 33957083, 33961781]; EEF1A1 (BioGRID) [PMID 22939629]; EEF1AKMT3 (BioGRID) [PMID 23349634]; EGFR (IntAct/BioGRID) [PMID 23956138, 24189400]; ELP4 (BioGRID) [PMID 33961781]; EMSY (BioGRID) [PMID 33961781].
HSPA2 interacts with ENDOG (BioGRID) [PMID 33957083, 33961781]; ERCC6L (BioGRID) [PMID 33961781]; ERCC8 (BioGRID) [PMID 29531219]; ESR1 (BioGRID) [PMID 27483141]; ESS2 (BioGRID) [PMID 33961781]; EWSR1 (IntAct/BioGRID/HPRD) [PMID 16713569]; F12 (BioGRID) [PMID 33961781]; FAF1 (BioGRID) [PMID 26389662, 33961781]; FAM83F (BioGRID) [PMID 33961781]; FASTKD1 (IntAct) [PMID 32814053]; FBXL15 (BioGRID) [PMID 33961781]; FBXO25 (BioGRID) [PMID 20473970]; FGF21 (IntAct) [PMID 32814053]; FGFR1 (BioGRID) [PMID 18022941]; FKBP15 (BioGRID) [PMID 33961781]; FKBP8 (BioGRID) [PMID 33957083]; FKBPL (IntAct) [PMID 25036637]; FLYWCH2 (BioGRID) [PMID 33961781]; FNBP4 (BioGRID) [PMID 33961781]; FOSL1 (IntAct) [PMID 32814053]; FOXC1 (BioGRID) [PMID 33961781]; FOXRED1 (IntAct/BioGRID) [PMID 28514442]; FOXS1 (BioGRID) [PMID 33961781]; FRMD6 (IntAct) [PMID 28514442]; FTCD (IntAct) [PMID 35914814].
HSPA2 interacts with FUNDC1 (BioGRID) [PMID 30591555]; FZR1 (IntAct/BioGRID) [PMID 28514442, 33961781]; GABPA (BioGRID) [PMID 33961781]; GABPB1 (IntAct) [PMID 32814053]; GADL1 (BioGRID) [PMID 33961781]; GALNT9 (BioGRID) [PMID 33961781]; GAN (BioGRID) [PMID 26460568]; GAPVD1 (BioGRID) [PMID 33961781]; GARS1 (BioGRID) [PMID 35831314]; GATA1 (BioGRID) [PMID 33961781]; GATAD2B (BioGRID) [PMID 33961781]; GDPD5 (BioGRID) [PMID 33961781]; GK5 (BioGRID) [PMID 33961781]; GLI1 (BioGRID) [PMID 31462707]; GMNN (BioGRID) [PMID 33961781]; GNB1 (BioGRID) [PMID 33961781]; GNB1L (BioGRID) [PMID 33961781]; GNB2 (BioGRID) [PMID 33961781]; GPKOW (BioGRID) [PMID 33961781]; GRPEL1 (BioGRID) [PMID 26344197]; GSK3B (IntAct/BioGRID) [PMID 30824926]; GSTM3 (BioGRID) [PMID 35831314]; GTF2I (BioGRID) [PMID 35831314]; HAUS2 (BioGRID) [PMID 23443559]; HDAC6 (BioGRID) [PMID 23703321].
HSPA2 interacts with HDLBP (BioGRID) [PMID 33961781]; HEXIM1 (BioGRID) [PMID 29845934]; HEY1 (BioGRID) [PMID 33961781]; HEYL (BioGRID) [PMID 33961781]; HGS (BioGRID) [PMID 33961781]; HIF1A (BioGRID) [PMID 26164067]; HMCES (BioGRID) [PMID 33961781]; HMGN5 (BioGRID) [PMID 33961781]; HNRNPA1 (BioGRID) [PMID 17643375]; HPSE (IntAct/BioGRID) [PMID 30833792]; HSF1 (BioGRID) [PMID 33961781]; HSF2 (IntAct/BioGRID) [PMID 25036637, 33961781]; HSP90AA1 (BioGRID) [PMID 19875381]; HSPA1A (BioGRID) [PMID 22939629, 33957083]; HSPA1B (BioGRID) [PMID 22939629, 33957083]; HSPA4 (BioGRID) [PMID 35271311]; HSPA4L (BioGRID) [PMID 33957083]; HSPA6 (BioGRID) [PMID 35831314]; HSPA7 (BioGRID) [PMID 22939629, 33957083, 33961781]; HSPA8 (IntAct/BioGRID) [PMID 22939629, 25036637, 28514442, 29568061, 31536960, 33961781]; HSPA9 (BioGRID) [PMID 26344197]; HSPBP1 (IntAct/BioGRID/HPRD) [PMID 16189514, 16713569, 25416956, 28514442, 33957083, 33961781 and 1 more]; HSPH1 (IntAct/BioGRID) [PMID 25036637, 26344197, 33957083]; HTT (IntAct) [PMID 32814053]; IARS1 (BioGRID) [PMID 35831314].
HSPA2 interacts with IFT70B (IntAct/BioGRID) [PMID 28514442]; ILK (IntAct/BioGRID) [PMID 28514442, 33961781]; INCA1 (IntAct) [PMID 32814053]; INF2 (BioGRID) [PMID 33961781]; IQCF2 (BioGRID) [PMID 33961781]; IRF2BP2 (BioGRID) [PMID 33961781]; JAZF1 (IntAct) [PMID 35016035]; JUN (IntAct) [PMID 25609649]; KCNC4 (BioGRID) [PMID 33961781]; KCTD17 (IntAct) [PMID 32814053]; KCTD3 (BioGRID) [PMID 33961781]; KIF11 (BioGRID) [PMID 33961781]; KIF5B (BioGRID) [PMID 33961781]; KLC2 (BioGRID) [PMID 33961781]; KLC3 (IntAct) [PMID 32814053]; KLHL26 (BioGRID) [PMID 33961781]; KLHL34 (IntAct/BioGRID) [PMID 28514442, 33961781]; KRT8 (BioGRID) [PMID 33961781]; LAMTOR5 (IntAct) [PMID 32814053]; LARP4B (IntAct) [PMID 32814053]; LARP7 (BioGRID) [PMID 29845934]; LGALS12 (BioGRID) [PMID 33961781]; LGR4 (BioGRID) [PMID 24639526]; LIME1 (BioGRID) [PMID 33961781]; LMBR1L (BioGRID) [PMID 31073040].
HSPA2 interacts with LOXL4 (BioGRID) [PMID 33961781]; LRCH2 (BioGRID) [PMID 33961781]; LRRC40 (BioGRID) [PMID 33961781]; LRRC8E (BioGRID) [PMID 33961781]; LSMEM2 (BioGRID) [PMID 33961781]; MAD1L1 (BioGRID) [PMID 33961781]; MAP1LC3A (BioGRID) [PMID 22963397]; MAP2K2 (BioGRID) [PMID 33961781]; MAP3K3 (IntAct/HPRD) [PMID 1474216, 14743216]; MAP3K5 (IntAct) [PMID 32814053]; MAP3K7 (BioGRID) [PMID 33961781]; MAPRE2 (BioGRID) [PMID 33961781]; MAPT (IntAct) [PMID 26269332]; MAT2A (BioGRID) [PMID 35831314]; MAVS (BioGRID) [PMID 33961781]; MBIP (BioGRID) [PMID 33961781]; MCM2 (BioGRID) [PMID 25963833]; MCM5 (BioGRID) [PMID 25963833]; MEOX2 (IntAct/BioGRID/HPRD) [PMID 16713569]; MEPCE (BioGRID) [PMID 17643375, 29845934]; METTL14 (BioGRID) [PMID 36597993]; METTL21A (BioGRID) [PMID 23349634, 33961781]; MGAT4B (BioGRID) [PMID 33961781]; MIGA2 (IntAct/BioGRID) [PMID 28514442]; MIP (IntAct) [PMID 32814053].
HSPA2 interacts with MLF2 (BioGRID) [PMID 33957083]; MLST8 (BioGRID) [PMID 33961781]; MRTFA (BioGRID) [PMID 33961781]; MTMR6 (BioGRID) [PMID 33961781]; MYC (BioGRID) [PMID 35013218]; MYCN (BioGRID) [PMID 35013218]; MYO1D (BioGRID) [PMID 33961781]; MYO5C (BioGRID) [PMID 33961781]; MYZAP (BioGRID) [PMID 33961781]; NCOA1 (BioGRID) [PMID 16051665]; NCOA2 (BioGRID) [PMID 16051665]; NDRG2 (BioGRID) [PMID 33961781]; NEDD1 (BioGRID) [PMID 33961781]; NEK4 (IntAct/BioGRID) [PMID 25798074]; NEUROD1 (IntAct) [PMID 32814053]; NFKB1 (IntAct) [PMID 25609649]; NHLRC2 (BioGRID) [PMID 31594818]; NINL (BioGRID) [PMID 26485645]; NOS2 (BioGRID) [PMID 23438482]; NOXO1 (BioGRID) [PMID 33961781]; NPHP4 (IntAct/BioGRID) [PMID 26638075]; NPRL3 (BioGRID) [PMID 33961781]; NR1I3 (BioGRID) [PMID 33961781]; NSUN5P2 (BioGRID) [PMID 33961781]; NUTM2F (IntAct) [PMID 35016035].
HSPA2 interacts with OR10H1 (BioGRID) [PMID 33961781]; OSBPL11 (BioGRID) [PMID 33961781]; OTUD5 (BioGRID) [PMID 33961781]; OTUD7B (IntAct) [PMID 32814053]; OXSR1 (BioGRID) [PMID 33961781]; PABPC4 (BioGRID) [PMID 35831314]; PAK1 (BioGRID) [PMID 33961781]; PAK2 (BioGRID) [PMID 33961781]; PALLD (BioGRID) [PMID 33961781]; PAPOLA (BioGRID) [PMID 33961781]; PARP1 (BioGRID) [PMID 19607827]; PARP2 (BioGRID) [PMID 19607827]; PAXIP1 (BioGRID) [PMID 33961781]; PCBP1 (BioGRID) [PMID 35102251]; PDLIM5 (BioGRID) [PMID 33961781]; PELI3 (IntAct/BioGRID) [PMID 32814053, 33961781]; PER1 (IntAct) [PMID 32814053]; PFDN5 (IntAct) [PMID 25036637]; PHACTR4 (BioGRID) [PMID 33961781]; PHC1 (BioGRID) [PMID 33961781]; PIGQ (BioGRID) [PMID 33961781]; PINK1 (BioGRID) [PMID 31300519]; PKN3 (BioGRID) [PMID 33961781]; PLD2 (BioGRID) [PMID 35007762]; PLD5 (BioGRID) [PMID 35007762].
HSPA2 interacts with PLEKHA4 (BioGRID) [PMID 31091453]; PLEKHG4 (IntAct) [PMID 32814053]; PLEKHS1 (IntAct) [PMID 32814053]; PLIN3 (BioGRID) [PMID 33961781]; PNPLA5 (BioGRID) [PMID 33961781]; POLA2 (IntAct) [PMID 32814053]; POLR2M (BioGRID) [PMID 33961781]; POLR3F (IntAct) [PMID 32814053]; POU2F1 (BioGRID) [PMID 33961781]; PPM1B (IntAct/BioGRID) [PMID 27880917]; PPM1M (BioGRID) [PMID 33961781]; PPP1CC (IntAct/BioGRID) [PMID 21382349]; PPP1R12A (BioGRID) [PMID 33961781]; PPP1R15A (IntAct) [PMID 29109149]; PPT1 (BioGRID) [PMID 26217791]; PPWD1 (BioGRID) [PMID 33961781]; PRKAG3 (BioGRID) [PMID 33961781]; PRKN (BioGRID) [PMID 24244333]; PRMT6 (BioGRID) [PMID 33961781]; PRODH (IntAct/BioGRID) [PMID 28514442, 33961781]; PROSER2 (BioGRID) [PMID 33961781]; PRR3 (IntAct) [PMID 32814053]; PRRC2C (BioGRID) [PMID 33961781]; PSMA3 (BioGRID) [PMID 22079093]; PSMD2 (IntAct) [PMID 25036637].
HSPA2 interacts with PSMF1 (IntAct) [PMID 32814053]; PTEN (BioGRID) [PMID 21532586]; PTGES3L-AARSD1 (IntAct) [PMID 25036637]; PTPN13 (BioGRID) [PMID 33961781]; PTPN23 (BioGRID) [PMID 33961781]; QKI (BioGRID) [PMID 33961781]; QRICH1 (BioGRID) [PMID 33961781]; QSER1 (BioGRID) [PMID 33961781]; RAB15 (BioGRID) [PMID 33961781]; RAB6C (BioGRID) [PMID 33961781]; RAB7A (BioGRID) [PMID 31536960]; RANGRF (IntAct) [PMID 32814053]; RAPGEF6 (BioGRID) [PMID 33961781]; RAPSN (BioGRID) [PMID 33961781]; RARS1 (BioGRID) [PMID 35831314]; RASAL2 (BioGRID) [PMID 33961781]; RAVER1 (BioGRID) [PMID 33961781]; RBM15 (BioGRID) [PMID 33961781]; RBM39 (BioGRID) [PMID 28302793]; RC3H1 (BioGRID) [PMID 30209976]; RECQL4 (BioGRID) [PMID 29229926]; RELA (BioGRID) [PMID 27609421, 33961781]; RETSAT (BioGRID) [PMID 33961781]; RFFL (BioGRID) [PMID 33961781]; RFPL2 (BioGRID) [PMID 33961781].
HSPA2 interacts with RFX5 (BioGRID) [PMID 33961781]; RHOA (IntAct) [PMID 34591642]; RIN3 (IntAct/BioGRID) [PMID 32552912]; RIPK2 (IntAct) [PMID 14743216]; RMND5A (BioGRID) [PMID 29911972]; RNASEH2B (BioGRID) [PMID 33961781]; RNF144A (BioGRID) [PMID 31406303]; RNF34 (IntAct/BioGRID) [PMID 24981860, 28514442, 33961781]; RNF43 (BioGRID) [PMID 35676246]; RPN2 (BioGRID) [PMID 36168628]; RPRD2 (BioGRID) [PMID 33961781]; RPTOR (BioGRID) [PMID 25940091]; RRBP1 (BioGRID) [PMID 35831314]; RRM2B (BioGRID) [PMID 33961781]; RTF1 (BioGRID) [PMID 33961781]; RUFY1 (BioGRID) [PMID 36282215]; RUNX1 (BioGRID) [PMID 28533407]; SAE1 (BioGRID) [PMID 25027693]; SAXO5 (BioGRID) [PMID 33961781]; SBNO1 (BioGRID) [PMID 33961781]; SCAP (BioGRID) [PMID 33961781]; SCHIP1 (IntAct) [PMID 20195357]; SCYL2 (BioGRID) [PMID 33961781]; SEPTIN12 (BioGRID) [PMID 33961781]; SERTAD4 (IntAct) [PMID 32814053].
HSPA2 interacts with SF1 (BioGRID) [PMID 33961781]; SF3A1 (BioGRID) [PMID 33961781]; SF3A2 (BioGRID) [PMID 33961781]; SF3A3 (BioGRID) [PMID 33961781]; SHROOM1 (BioGRID) [PMID 33961781]; SIK2 (IntAct/BioGRID) [PMID 25852190]; SIRT6 (BioGRID) [PMID 24169447]; SIRT7 (BioGRID) [PMID 22586326]; SKA3 (BioGRID) [PMID 33961781]; SLC16A11 (IntAct) [PMID 28666119]; SLC25A10 (BioGRID) [PMID 33961781]; SLC25A20 (BioGRID) [PMID 31536960]; SLC25A23 (BioGRID) [PMID 33961781]; SLC30A2 (BioGRID) [PMID 33961781]; SLC7A8 (IntAct) [PMID 32814053]; SLK (BioGRID) [PMID 33961781]; SNUPN (BioGRID) [PMID 33961781]; SNW1 (BioGRID) [PMID 33961781]; SNX1 (BioGRID) [PMID 33961781]; SNX20 (BioGRID) [PMID 33961781]; SNX21 (BioGRID) [PMID 33961781]; SOCS6 (IntAct) [PMID 32814053]; SOHLH1 (BioGRID) [PMID 33961781]; SPAG1 (BioGRID) [PMID 33961781]; SPATA12 (IntAct) [PMID 32814053].
HSPA2 interacts with SPATS1 (IntAct) [PMID 32814053]; SPEN (BioGRID) [PMID 33961781]; SPRTN (BioGRID) [PMID 33567341]; SRP54 (BioGRID) [PMID 33961781]; SSB (IntAct) [PMID 32814053]; ST13 (BioGRID) [PMID 33957083]; STIP1 (BioGRID) [PMID 26344197, 33239621]; STK4 (IntAct) [PMID 23386615]; STUB1 (IntAct/BioGRID) [PMID 24981860, 25036637, 33957083, 33961781]; STXBP2 (BioGRID) [PMID 35831314]; SUMF2 (BioGRID) [PMID 33961781]; SYNCRIP (IntAct) [PMID 32814053]; TAB2 (IntAct) [PMID 14743216]; TAF8 (IntAct) [PMID 32814053]; TANK (IntAct/BioGRID) [PMID 30561431]; TASL (BioGRID) [PMID 33961781]; TATDN3 (BioGRID) [PMID 35271311]; TCAP (BioGRID) [PMID 33961781]; TEDC1 (BioGRID) [PMID 33961781]; TFCP2 (BioGRID) [PMID 31501420]; TGOLN2 (BioGRID) [PMID 35696571]; THAP4 (IntAct/BioGRID) [PMID 28514442]; THSD4 (IntAct/BioGRID) [PMID 28514442]; TLE2 (BioGRID) [PMID 33961781]; TLN1 (BioGRID) [PMID 33961781].
HSPA2 interacts with TMEM61 (IntAct) [PMID 32814053]; TMPRSS5 (BioGRID) [PMID 33961781]; TP53 (BioGRID) [PMID 25144556]; TP53BP2 (BioGRID) [PMID 33961781]; TPD52L2 (BioGRID) [PMID 33961781]; TRABD (BioGRID) [PMID 33961781]; TRIM25 (BioGRID) [PMID 29117863, 35831314]; TRIM38 (IntAct/BioGRID) [PMID 25416956, 31515488]; TRIM67 (BioGRID) [PMID 36215168]; TRMU (BioGRID) [PMID 33961781]; TSPAN2 (IntAct) [PMID 32814053]; TSSK1B (IntAct/BioGRID) [PMID 26186194, 28514442]; TTC1 (IntAct) [PMID 25036637]; TTLL5 (BioGRID) [PMID 33961781]; TUBA1A (IntAct) [PMID 27291054]; TUBB (BioGRID) [PMID 34079125]; TUBB3 (IntAct) [PMID 27291054]; TUFM (BioGRID) [PMID 35831314]; TXLNG (BioGRID) [PMID 33961781]; UBAP2 (BioGRID) [PMID 33961781]; UBE2A (IntAct) [PMID 32814053]; UBE3A (BioGRID) [PMID 31329371]; UBL4A (BioGRID) [PMID 23246001]; UBOX5 (BioGRID) [PMID 33961781]; UNC45B (IntAct) [PMID 25036637].
HSPA2 interacts with URGCP (BioGRID) [PMID 33961781]; USP11 (BioGRID) [PMID 33567341]; USP14 (BioGRID) [PMID 35831314]; USP36 (BioGRID) [PMID 33961781]; VIRMA (BioGRID) [PMID 29507755]; VSIG8 (IntAct/BioGRID) [PMID 28514442]; VWA2 (IntAct/BioGRID) [PMID 28514442]; WBP1L (IntAct) [PMID 32814053]; WDHD1 (BioGRID) [PMID 33961781]; WDR37 (BioGRID) [PMID 33961781]; WDR86 (BioGRID) [PMID 33961781]; WDR90 (BioGRID) [PMID 33961781]; WIZ (BioGRID) [PMID 33961781]; YAP1 (BioGRID) [PMID 26933062, 31501420, 33961781]; ZKSCAN3 (IntAct) [PMID 32814053]; ZNF124 (IntAct) [PMID 32814053]; ZNF143 (BioGRID) [PMID 33961781]; ZNF296 (IntAct) [PMID 32814053]; ZNF318 (BioGRID) [PMID 33961781]; ZNF341 (IntAct) [PMID 32814053]; ZNF488 (BioGRID) [PMID 33961781]; ZNF503 (BioGRID) [PMID 33961781]; ZNF598 (BioGRID) [PMID 33961781]; ZNF703 (BioGRID) [PMID 33961781]; ZNF829 (IntAct) [PMID 32814053].
HSPA2 interacts with ZUP1 (BioGRID) [PMID 29563501].
HSPA2 is in a complex with ACE (CORUM) [PMID 26676989]; BAG6 (CORUM) [PMID 26153132]; PDIA6 (CORUM) [PMID 26676989].